Organism: Homo sapiens
Source: Harmonizome dataset InterPro Predicted Protein Domain Annotations
Set type: protein domain
Association: protein-protein domain associations by sequence similarity to domain signatures
Measurement: association by computational motif search

Genes (11):
B4GALT1 B4GALT2 B4GALT3 B4GALT4 B4GALT5 B4GALT6 B4GALT7 GALNT11 GALNT14 GALNT16 GALNT7

Gene set: Galactosyltransferase, C-terminal
Link: https://www.ebi.ac.uk/interpro/entry/IPR027791
